Organism: Homo sapiens
Source: ChEA3, Enrichr query co-occurrence library
Content: the 300 genes that most often appear with the factor in gene lists submitted for enrichment analysis

Co-occurring genes (296):
FOS, TINAGL1, GATA3, CPA4, DLEC1, SOX9, CXCL10, FOXA1, BHLHE40, PTP4A3, AURKB, FOXQ1, ATP6V0A4, VTCN1, EGR1, MRTFA, EHF, GABRP, PLPPR3, RUNX1, ESRRG, FMO4, ELF5, LTF, KRT7,
SLC34A2, NCOA3, FOXC1, LGALS12, OLFM4, CXXC1, MYB, FOXA2, DDIT4, VSIG2, ELF3, S100A9, SOX2, FGFR1, ATP6V1B1, FOSB, SPDEF, EGR2, TFCP2L1, PROM1, RGS18, MELTF, FOXF2, KRT15, KLF4,
C1QTNF1, LCN2, MYC, PAEP, TFAP2A, EYA2, MAFB, IRF8, S100A8, HOOK2, GATA4, LOXL2, PPARG, ALDH3A1, EMX2, MECOM, TMPRSS4, ALDH1A3, SGK3, ESR1, PRDM1, GDF15, CADPS2, LGALSL, IGFBP5,
NR5A1, ZBTB16, DPT, HNF1B, FOXD1, DMRT2, NR4A2, KIT, AZGP1, AOC1, FOXO3, PPP1R1B, NPRL3, CLDN10, DDR2, GATA2, CEBPA, AGR2, TFAP2B, CELSR1, FEV, PXDN, CLDN8, KCNJ15, DLX2,
HECA, CPAMD8, FOLR1, TMPRSS2, EFNA2, CYP26B1, CCL2, SERPINE1, SCNN1A, BTF3P11, FOSL1, ANKRD1, ATF3, CA2, SNAI2, FGFBP1, SOX5, PCDHB16, EPAS1, PBX1, FOXD3, CDH19, SLPI, SLC6A2, TRPM2,
LRG1, CYP21A2, PIGR, CRABP2, FBF1, DLX3, NR4A1, GFI1, HEY1, JUN, ETS1, PRR15L, KRT14, EPCAM, DLX1, KRT23, RGS1, PITX2, PADI3, RHCG, TENM2, DUSP5, DKK1, NFATC2, CACNA1A,
IL6, SLC7A5, HNF4A, FST, GATD3, CXCR4, LEF1, BARX2, CYP1A1, IGFBP3, SOX10, VDR, STAT4, WT1, CREB3L1, EN2, NR4A3, CD36, WIF1, CEBPD, RGS16, GRB14, HEPACAM2, DUSP4, LAMC2,
TEAD1, H19, LMX1B, MUC15, HEY2, JUNB, SOX17, DAPL1, PPARGC1A, LPL, KLF5, SERPINB5, COL5A1, S100G, SFRP1, IRF1, SOSTDC1, CCN2, HOOK1, TNC, TRPV6, CNN1, KRT19, FOXJ1, SLURP1,
KRT8, ANGPTL4, POLR2D, SLC47A1, EN1, SFRP2, GRHL3, CXCL13, MMP25, GPX2, NTRK2, HPN, PDPK1, INSM1, S100A11P1, SGK1, TPD52L1, PMEL, DLK1, KCNMA1, GRHL2, HOXD11, EGF, CLCA2, ETV4,
KIF26B, PRDM16, SLIT1, LHX1, CA4, HAS2, NFE2, PTGS2, DDIT4L, LPAR1, FOSL2, OTX1, OSER1, ID4, LY6D, MUC1, ID1, ADH7, MITF, MAF, SERPINA5, SOX4, TCF7L2, CP, ID3,
KLK6, TOX3, TMEM45B, EFEMP1, ATP6V1C2, TWIST1, IER3, ADGRF1, C3, SPIB, NPPC, TACSTD2, MLF2, KCNN4, ANPEP, TSPAN8, ABCA12, SERPINB8, SMAD3, MYBPC1, MEF2C, NFIL3, BCL6, CLDN1, SULT1C4,
ITGB6, PDE1C, FGFR2, MMP13, CRABP1, PHLDA1, CALML3, DHX15, BMP7, WFDC2, CYP24A1, HMGCS2, TMEM213, MKI67, PLAU, KRT18, RUNX2, CDKN1A, MME, STRA6, CHRM3

Transcription factor: FOXI1 (forkhead box I1)
